# exudative vitreoretinopathy 4

Organism: Homo sapiens
Source: Rat Genome Database disease ontology annotations
Evidence codes: EXP inferred from experiment; IAGP association of genotype and phenotype

An exudative vitreoretinopathy that has material basis in homozygous, compound heterozygous, or heterozygous mutation in the LRP5 gene on chromosome 11q13.2.

Genes annotated directly (1):
- LRP5 (LDL receptor related protein 5): EXP from CTD; IAGP from ClinVar; IAGP from OMIM; 15 more

Identifier: DOID:0111411
Synonyms: EVR4
Parent terms: is a exudative vitreoretinopathy; is a autosomal genetic disease
